# adult-onset leukoencephalopathy without lacunae

Organism: Danio rerio
Source: Alliance of Genome Resources disease annotations
Evidence codes: IEA electronic annotation

A leukodystrophy characterized by a diffuse vascular leukoencephalopathy without lacunar infarct and a hippocampal type of memory defect with onset in the sixth to seventh decade that has material basis in heterozygous mutation in the LAMB1 gene on chromosome 7q31.

Associated genes (2):
- lamb1a (laminin subunit beta 1a): implicated via orthology, IEA based on LAMB1 (Hsa)
- lamb1b (laminin subunit beta 1b): implicated via orthology, IEA based on LAMB1 (Hsa)

Identifier: DOID:0070722
Synonyms: leukoencephalopathy without lacunae, adult-onset; LUCAO
Parent terms: is a autosomal dominant disease; is a leukodystrophy
